abolished protein localization to mitotic spindle midzone during anaphase B
Schizosaccharomyces pombe, PomBase single-locus phenotype annotations

A cell phenotype observed in the vegetative growth phase of the life cycle in which the localization of a protein to the mitotic spindle midzone during anaphase B does not occur. The mitotic spindle midzone is the area in the center of the mitotic spindle where the spindle microtubules from opposite poles overlap. Anaphase B is the stage of mitosis in which the polar microtubules elongate and the two poles of the spindle move farther apart.

Identifier: FYPO:0003350
Synonyms: abolished protein localization to spindle midzone during mitotic anaphase B; protein localisation to mitotic spindle midzone abolished during anaphase B; protein localization to mitotic spindle midzone abolished during anaphase B; protein localization to spindle midzone abolished during anaphase B during vegetative growth
Parent terms: is a abolished protein localization to mitotic spindle midzone

Genes whose perturbation gives this phenotype (5):
- clp1 (Cdc14 family protein phosphatase Clp1): clp1-off (unknown, Not assayed or wild type, Other) PMID:19686686
- klp9 (kinesin-6 family microtubule motor protein Klp9): klp9-deltaCC1 (partial_amino_acid_deletion, Not assayed or wild type, microscopy) PMID:31089172; klp9-deltaCC2 (partial_amino_acid_deletion, Not assayed or wild type, microscopy) PMID:31089172; klp9delta (deletion, microscopy) PMID:19686686
- dis1 (TOG/XMAP215 microtubule plus end tracking polymerase Dis1): dis1-6A (amino_acid_mutation, Not assayed or wild type, microscopy) PMID:34080538
- ase1 (antiparallel microtubule cross-linking factor Ase1): ase1delta (deletion, microscopy) PMID:19686686
- cdc13 (G2/M B-type cyclin Cdc13): cdc13delta1-81 (partial_amino_acid_deletion, Overexpression, microscopy) PMID:16824200
